Secretory cell, Uterus
Homo sapiens, CellMarker 2.0

Cell Ontology: CL:0000151
Papers: Single cell transcriptomes of normal endometrial derived organoids uncover novel cell type markers and cryptic differentiation of primary tumours. The Journal of pathology 2020 (PMID 32686114)
Tissue: Uterus
Condition: normal

Marker genes (1):
- PAX8 (paired box 8): experiment (PMID 32686114)
